Organism: Homo sapiens
Source: Enrichr library COVID-19 Related Gene Sets 2021
Set type: gene sets from coronavirus studies: infection signatures, host interactors and screen hits
Resource: https://maayanlab.cloud/covid19/

Genes (259):
SRSF6, SF3B1, CYBRD1, DNMT1, AKAP12, MCM7, POLR3E, WDR55, ACIN1, SPEN, DKC1, RGS3, ING5, USF1, RCAN1, BYSL, WIZ, PUM2, FNBP1L, RALGAPA2, NUP35, SUV39H2, BIVM, EZH2, ZMYM2,
HDAC1, KRIT1, MIB1, PEA15, CPSF3, CHD3, PID1, NAP1L4, DDX54, CFDP1, ESYT2, CCNH, TAF12, PTK7, SEC16A, RBM15, RETREG2, XPC, NPM1, VIRMA, PDS5B, CTR9, USO1, MAP1B, HNRNPA1,
MFAP1, HSP90AB1, ACTB, MYO18A, RCC1, HNRNPUL2, ARHGEF40, UTP20, SEPTIN2, KDM2A, GTPBP1, OGFR, R3HDM1, ZBTB7A, STARD13, RSF1, PDCD5, TLN1, FBXO28, RNF2, MBD1, SAP30L, HNRNPK, LRWD1, HUWE1,
TNFAIP1, MTMR1, RANBP3, EIF2AK4, RPS28, FIP1L1, PACSIN3, ZMYND8, BRD1, PGRMC1, CDK13, TNS3, GPATCH8, HIRIP3, PKM, SKP1, TFPT, NUCKS1, TOP2A, CDH6, PDCD4, SLC26A6, SAFB, SCARF2, DPF2,
VCL, KIAA0930, PSMA3, BAZ1B, RRAS2, VGF, COIL, EFR3A, LEO1, PCF11, RETREG3, TBC1D14, RHBDF2, STK3, SORT1, RBM34, KIF1A, H1-5, SRRM1, SYTL4, HERC2, TIMELESS, IFI16, EIF5B, ZNF830,
PDCL3, WASHC2C, PPIL4, CCDC12, ZDHHC23, STK4, EDC3, HMGA1, MSI1, WDR70, RNASEH1, STOML2, UBXN7, ARHGEF28, MADD, HDAC2, LEMD2, RBM8A, NUP210, C2CD2L, ERCC5, UBR5, SAE1, TRA2B, SPIRE1,
CD2BP2, RNPS1, SUZ12, GBF1, ABCF1, MDC1, DDX24, SSRP1, SUPT6H, BAZ2A, WWC1, SSB, BCLAF1, PYGO2, STK10, MACF1, DNTTIP1, EIF4G1, PPIA, RAI14, KDM2B, SMC4, SRRM2, CEBPZ, TRIP12,
ATP13A3, TP53BP1, NOP56, BRIP1, ELAC2, DDX55, SLC4A1AP, KIAA1143, RANBP2, MATR3, PYGL, SAP30, ATG2B, BOP1, HNRNPUL1, RPL22L1, DPYSL3, CTNNA1, PPP6R3, SF3B2, DDX23, MCM4, SNIP1, MYBBP1A, IGF2R,
USP28, CWC22, CNOT12, PHF6, ZNF316, NCAPG, CD2AP, PRKDC, ZFYVE19, PPM1B, GARS1, WASHC2A, PRPF6, USP20, HSF1, DPYSL2, LMNB2, CDYL, PRP4K, DDX18, NUMA1, RREB1, WDHD1, IWS1, AKAP10,
CDK12, NUP214, PLEC, OXSR1, SAC3D1, HNRNPA2B1, ILF3, SLC16A1, SYNE2, BCKDHA, UBAC1, WDR13, TJP1, TKT, THRAP3, SH3KBP1, PSMF1, ARRB1, NIBAN1, USP39, RALY, STK11IP, RRP7A, ANP32D, KAT5,
BRAF, SUGP1, PLEKHA5, TXNL1, PHKA1, LGALS1, CTPS1, SLIRP, RBM17

Gene list: 262 proteins up-regualated at 4h in SARS-CoV-2 infected cells from Bouhaddou et al. 2020
